Organism: Homo sapiens
Source: GenCC gene-disease validity submissions

Genes (1):
- COL7A1 (collagen type VII alpha 1 chain): supportive (autosomal dominant, Orphanet)

Disease: acral dystrophic epidermolysis bullosa
Identifier: MONDO:0015552
